pre-mRNA 3'-splice site binding
Schizosaccharomyces pombe, Gene Ontology annotations

Binding to a pre-mRNA 3' splice site sequence.

Identifier: GO:0030628
Synonyms: pre-mRNA 3' splice site binding
Parent terms: is a pre-mRNA binding
Aspect: molecular function
Evidence codes: EXP inferred from experiment; IBA biological aspect of ancestor; IDA direct assay; IEA electronic annotation

Genes annotated directly (3):
- prp2 (U2 small nuclear RNA auxiliary factor small subunit, U2AF-59): enables, IBA
- slu7 (splicing factor Slu7): enables, IEA; IBA
- uaf2 (U2 auxiliary factor small subunit Uaf2): enables, EXP PMID:32958768; IBA

Complexes and other annotated entities (1):
- U2 small nuclear ribonucleoprotein auxiliary factor complex: enables, IDA PMID:26215567
